Cell type: NA, Lung
Species: Homo sapiens
Database: singleCellBase
Subtypes: Maturation-AEC2
Papers: Reconstructed Single-Cell Fate Trajectories Define Lineage Plasticity Windows during Differentiation of Human PSC-Derived Distal Lung Progenitors
Tissue: Lung

Markers, PMID 32004478 (6):
CXCL5, LYZ, PGC, SFTPA1, SFTPA2, SLPI
